Organism: Mus musculus
Source: Gene Ontology annotations
Aspect: biological process
Evidence codes: EXP inferred from experiment; IBA biological aspect of ancestor; IDA direct assay; IEA electronic annotation; IMP mutant phenotype; ISO sequence orthology; ISS sequence or structural similarity; TAS traceable author statement

Genes annotated directly (49):
- Amfr (autocrine motility factor receptor): involved in, ISS; IEA; ISO
- Aup1 (ancient ubiquitous protein 1): involved in, IEA; ISS; IBA; ISO
- Brsk2 (BR serine/threonine kinase 2): involved in, ISO
- Ccdc47 (coiled-coil domain containing 47): acts upstream of or within, IMP PMID:25009997 | involved in, IEA; ISO
- Dnajb12 (DnaJ heat shock protein family (Hsp40) member B12): involved in, ISS; ISO
- Dnajb2 (DnaJ heat shock protein family (Hsp40) member B2): involved in, ISO
- Dnajb9 (DnaJ heat shock protein family (Hsp40) member B9): involved in, IDA PMID:22267725; IBA; IEA; ISO
- Dnajc10 (DnaJ heat shock protein family (Hsp40) member C10): involved in, IDA PMID:18653895; IDA PMID:21329881; IEA; ISO
- Edem1 (ER degradation enhancer, mannosidase alpha-like 1): acts upstream of or within, IDA PMID:11375934 | involved in, IEA; ISO
- Edem3 (ER degradation enhancer, mannosidase alpha-like 3): involved in, IDA PMID:16431915; IEA; ISO
- Eif2ak3 (eukaryotic translation initiation factor 2 alpha kinase 3): involved in, IMP PMID:17707796
- Erlec1 (endoplasmic reticulum lectin 1): involved in, IEA; ISS; IBA; ISO
- Fbxo17 (F-box protein 17): involved in, IBA; IEA
- Fbxo2 (F-box protein 2): acts upstream of or within, IDA PMID:15723043 | involved in, IBA; IEA
- Fbxo27 (F-box protein 27): involved in, IBA; IEA
- Fbxo44 (F-box protein 44): involved in, IBA; IEA
- Fbxo6 (F-box protein 6): involved in, IMP PMID:12939278; IDA PMID:21062743; IBA; IEA
- Hsp90b1 (heat shock protein 90, beta (Grp94), member 1): involved in, ISS; IBA; IEA
- Jkamp (JNK1/MAPK8-associated membrane protein): involved in, ISS; IBA; ISO
- Man1b1 (mannosidase, alpha, class 1B, member 1): acts upstream of or within, IMP PMID:15294975 | involved in, IBA; IEA; ISO
- Nploc4 (NPL4 homolog, ubiquitin recognition factor): involved in, EXP PMID:12847084; IBA; ISO; IEA
- Nrros (negative regulator of reactive oxygen species): involved in, TAS PMID:24739962
- Os9 (amplified in osteosarcoma): involved in, IEA; ISS; IBA; ISO
- Rcn3 (reticulocalbin 3, EF-hand calcium binding domain): involved in, IMP PMID:26252542
- Rhbdd1 (rhomboid domain containing 1): involved in, IDA PMID:22795130
- Rnf139 (ring finger protein 139): involved in, IBA; ISO
- Sdf2l1 (stromal cell-derived factor 2-like 1): acts upstream of or within, ISO PMID:23444373
- Sel1l (sel-1 suppressor of lin-12-like (C. elegans)): involved in, IMP PMID:25066055; ISS; IBA; IEA; 1 more
- Sgta (small glutamine-rich tetratricopeptide repeat (TPR)-containing, alpha): involved in, ISS; IEA; ISO
- Sik2 (salt inducible kinase 2): acts upstream of or within, ISO
- Stt3b (STT3, subunit of the oligosaccharyltransferase complex, homolog B (S. cerevisiae)): involved in, ISS; ISO
- Syvn1 (synovial apoptosis inhibitor 1, synoviolin): acts upstream of or within, ISO | involved in, IDA PMID:21454652; ISS; IBA; ISO
- Tmem67 (transmembrane protein 67): involved in, ISO
- Tmub1 (transmembrane and ubiquitin-like domain containing 1): involved in, IEA; IBA; ISO
- Tmub2 (transmembrane and ubiquitin-like domain containing 2): involved in, IEA; IBA
- Tor1a (torsin family 1, member A (torsin A)): involved in, IDA PMID:17200151
- Ube2g2 (ubiquitin-conjugating enzyme E2G 2): acts upstream of or within, IDA PMID:11278356 | involved in, IBA; IEA; ISO
- Ube2j1 (ubiquitin-conjugating enzyme E2J 1): acts upstream of or within, IDA PMID:24020373; ISO | involved in, ISS; IBA; IEA; ISO
- Ube4a (ubiquitination factor E4A): involved in, IEA; IBA
- Ube4b (ubiquitination factor E4B): involved in, IEA; IBA
- Ubxn4 (UBX domain protein 4): involved in, ISS; IBA; ISO
- Ubxn6 (UBX domain protein 6): involved in, ISS; IEA; ISO
- Ubxn8 (UBX domain protein 8): involved in, IEA; ISS; ISO
- Ufd1 (ubiquitin recognition factor in ER-associated degradation 1): involved in, EXP PMID:12847084; IBA; ISO; IEA
- Umod (uromodulin): acts upstream of or within, IMP PMID:28437467
- Usp19 (ubiquitin specific peptidase 19): involved in, ISS; IBA; ISO
- Vcp (valosin containing protein): involved in, EXP PMID:12847084; ISS; ISO; IEA
- Wfs1 (wolframin ER transmembrane glycoprotein): involved in, IMP (has input Atf6) PMID:20160352; IEA; ISO
- Zdhhc9 (zinc finger, DHHC domain containing 9): acts upstream of or within, ISO

Genes annotated directly: involved in, IEA; ISO (8):
- Edem2 (ER degradation enhancer, mannosidase alpha-like 2)
- Get4 (golgi to ER traffic protein 4)
- Herpud1 (homocysteine-inducible, endoplasmic reticulum stress-inducible, ubiquitin-like domain member 1)
- Sec61b (SEC61 translocon subunit beta)
- Selenos (selenoprotein S)
- Stub1 (STIP1 homology and U-Box containing protein 1)
- Tmem129 (transmembrane protein 129)
- Trim25 (tripartite motif-containing 25)

Genes annotated directly: involved in, IBA (15):
Ankzf1, Calr, Calr3, Canx, Clgn, Faf1, Hspa5, Man1a2, Marchf6, Nccrp1, Psmc6, Rnf121, Rnf145, Sel1l2, Ubxn10

Genes annotated directly: involved in, IBA; IEA; ISO (7):
- Erlin2 (ER lipid raft associated 2)
- Rnf103 (ring finger protein 103)
- Ecpas (Ecm29 proteasome adaptor and scaffold)
- Ube2j2 (ubiquitin-conjugating enzyme E2J 2)
- Man1a (mannosidase 1, alpha)
- Rnf185 (ring finger protein 185)
- Erlin1 (ER lipid raft associated 1)

Genes annotated directly: involved in, ISS; IBA; IEA; ISO (11):
- Derl1 (Der1-like domain family, member 1)
- Ubqln2 (ubiquilin 2)
- Bag6 (BCL2-associated athanogene 6)
- Yod1 (YOD1 deubiquitinase)
- Faf2 (Fas associated factor family member 2)
- Foxred2 (FAD-dependent oxidoreductase domain containing 2)
- Ubqln1 (ubiquilin 1)
- Rnf5 (ring finger protein 5)
- Derl2 (Der1-like domain family, member 2)
- Trim13 (tripartite motif-containing 13)
- Derl3 (Der1-like domain family, member 3)

Complexes and other annotated entities (1):
- Vcp-Npl4-Ufd1 AAA ATPase complex: involved in, EXP PMID:12847084

Further genes annotated to more specific terms (4):
Afg2b Bcap29 Bcap31 H13

GO term: ERAD pathway
The protein catabolic pathway which targets endoplasmic reticulum (ER)-resident proteins for degradation by the cytoplasmic proteasome. It begins with recognition of the ER-resident protein, includes retrotranslocation (dislocation) of the protein from the ER to the cytosol, protein modifications necessary for correct substrate transfer (e.g. ubiquitination), transport of the protein to the proteasome, and ends with degradation of the protein by the cytoplasmic proteasome.
Identifier: GO:0036503
Synonyms: endoplasmic reticulum-associated degradation; protein degradation by ERAD
Parent terms: is a proteasomal protein catabolic process; is a response to endoplasmic reticulum stress; is a response to chemical
Child terms with annotated genes: retrograde protein transport, ER to cytosol (19); ubiquitin-dependent glycoprotein ERAD pathway (3)
